Set: Spinal nucleus of the trigeminal, oral part, rostral dorsomedial part
Species: Mus musculus (genes given as human orthologs)
Database: Harmonizome dataset Allen Brain Atlas Adult Mouse Brain Tissue Gene Expression Profiles
Set type: tissue
Association: gene-tissue associations by differential expression of gene across tissues
Measurement: gene expression by in situ hybridization

High expression (734):
DAXX, CYB5R2, ZMAT1, MRPL37, P2RY2, FERMT3, NOL9, FCHSD2, ITGA9, PMS2, GANC, BCAS1, RECQL, TREX2, PHF6, RRN3, GTPBP3, PHOSPHO1, FBLN7, NOP14, ERICH1, BRICD5, TEX30, MEP1B, MUC5B,
MRM1, TMEM81, PPIG, TMEM238, TMEM207, RABGEF1, TRADD, MPHOSPH9, GLRX, CDX4, PDRG1, SAXO6, STAR, RBAK, CMPK2, MED28, SIMC1, SCO1, EIF4E, EBAG9, TTC23, KLF8, CEP290, MED20, VPS41,
CCDC85B, UBE2C, ABHD12, PPL, SNRPD1, CPVL, CD109, ABCC10, TSEN15, BET1L, ZMYM1, CCT7, CHCHD7, POMT1, C5orf47, ITGA2, EPC2, KLHL40, N4BP2, GLIS2, KLHL6, KIF3B, SKA2, SSBP1, MSANTD1,
PIGO, CPM, TMEM126B, ASXL2, MRPS2, GEMIN7, LMAN2, ECI2, TNK2, C9orf50, KCNQ4, SLC38A9, INTS2, HMGXB4, GPR39, PEMT, PFN3, SERPINE1, HELQ, IL40, ABHD17A, MUTYH, RAD1, SFTPC, ESRP2,
C1orf159, SEM1, TAL2, PCDHGB5, B3GALT5, HGSNAT, RADX, FAM120B, TTI2, PRIMPOL, ZNF449, DIAPH1, ANKRD9, MRPL47, PHOX2B, ATP23, SMIM19, TMEM86B, RAMAC, INO80D, STAM, ZNF770, TDP2, FBXL15, CRYGN,
HSDL1, SEC14L4, IREB2, RPGRIP1L, TMEM102, ARHGAP9, APMAP, MBNL1, IL13RA2, CNTNAP1, MTREX, ORC1, SNRNP25, CELSR2, ZNF605, LRP12, MAEA, ANKRD16, C3orf62, WDR7, HTRA4, DIS3, BCL2, UBL3, HSPB2,
PARP2, TNFSF13B, UIMC1, DMRT3, TBC1D5, PGS1, BOLA1, MOB2, PIP4K2A, NEK4, HCCS, CENPL, BUD23, OCSTAMP, TYW1, MEGF11, KCNA1, EP400, ARL14EP, COQ10A, ZDHHC3, ZNF511, PAQR9, AP1M1, ELMOD2,
EAF1, IKBKG, SAR1B, DAB2, LMBRD1, PAQR4, MAFB, SYT3, CACNG2, EMID1, CSNK1D, HHATL, GPR107, ITPKC, TSKS, ATP6V1B1, SF3B4, PEDS1, EDEM3, NACC2, SDF2, MAGEA11, HDX, GARS1, THNSL1,
PLCD4, CALHM4, KCNRG, UBE2V2, ZNF398, SALL2, ERI2, BLVRA, ZC3HC1, B4GALNT3, ZNF212, MRPL3, UFM1, RASIP1, FGD1, POLRMT, H1-6, COQ6, PUS7L, FBXO40, DIS3L, OARD1, COPS9, DIPK1B, OSCP1,
ATP5MF, RCBTB1, FDXR, ZNF502, FBXO5, LSG1, PTPMT1, PHKG2, SLC45A4, GEMIN8, PRCP, C1orf216, CLMB, DPP9, TUFT1, AGK, ERMP1, LRRC61, DMAP1, MRPL46, ZDHHC1, CAMK2G, NIPBL, MYADML2, ZNF32,
AP4B1, LYSMD2, NAP1L2, SCRN2, POLR1F, LRRC75B, ARL4C, VMP1, MAP7D2, PIAS4, TPRA1, ITGB3BP, NFS1, SCAMP1, POLG2, ZCCHC4, SLC25A25, KHK, TRIAP1, DDX10, MMS22L, SCRT1, MRPL16, SYMPK, FRAT2,
RBM12, SUPT4H1, AARS1, XPO4, WTAP, WNK4, DHDDS, CALR, SIX6, CIT, KNOP1, NABP1, SPA17, FITM2, CHD6, SLC26A9, GSC, TNFAIP8, SCAMP2, FCHSD1, AP2M1, CXCR3, NCK1, NIT1, PDE11A,
JAKMIP2, CGNL1, H2AZ1, WDTC1, TRPM2, IVD, STK10, GPN1, SARNP, NAPB, LMOD2, VSX1, DPCD, ASAH2, TFEB, TGM1, NARS1, CCDC191, HAGHL, PROSER1, SLIRP, SPIRE2, RBM41, TFE3, SMIM1,
HAUS3, CPNE3, TMEM216, RHOBTB1, TIMM21, LRRC26, CCDC9B, GSR, PPP2R2A, LOC100129361, WDR59, CCDC70, SNIP1, NIF3L1, GAL3ST1, MTAP, RNASEH2B, SLC60A2, CCNA2, FAM171A2, ARHGEF6, MIEN1, CCT8L2, CYP27B1, KCNJ10,
HOXC10, DPP8, MYDGF, PARVA, DGAT1, MIPOL1, SYNCRIP, ADAMTSL3, PLGRKT, IQCF5, PSTPIP2, DDX56, ABCA5, C1orf116, TNNI1, EIF1AD, COASY, TRIM71, RWDD1, OR13G1, ZNF454, XPO6, NSD1, ZGRF1, TIMM9,
BCL7B, NIBAN1, HIBCH, TIMM8A, PSMG1, ACTBL2, UFD1, ARMC6, C6orf47, TSSK1B, CHPF, ZNF654, ANGEL1, EIF2AK1, UQCRHL, CCDC198, DQX1, TAF6L, GPC2, MBNL3, FBXO7, PEX6, VASH2, PARD3B, WDFY2,
FCAMR, TAF4B, OR11A1, TTLL1, CEP295, CFAP20, DDX49, SNRNP48, SLC25A30, LGMN, SLC9A7, L3MBTL4, ARMC3, TSC22D3, NOP53, ZFYVE9, GLUD1, TGFBRAP1, PSTK, NAALAD2, RUFY1, ZNF329, SENP5, THRSP, BPIFC,
KCNC3, COX11, PTGER1, SPDYA, KPNA4, SLC7A2, APOL2, MOGS, MFSD8, CYREN, CAD, CEP250, CCDC110, SLC25A33, CARD9, TMEM213, ENAH, OSBPL6, WAC, KLK14, HAS3, CCDC68, BLTP3A, SPRR3, KCTD15,
CPA2, NAXE, WNK1, CYTH1, KRT25, GPR183, TTC33, E2F6, DMP1, ADAMTS14, MDFIC, SHISAL2B, NT5C1A, BRCC3, PAIP2, TIGD3, CCDC102A, PLD1, GMPR, EML4, HIKESHI, IFFO1, CSNK2B, C5AR1, TCF7L1,
FLYWCH1, TAS1R3, SOWAHD, BNIP3, TENT5D, FGF18, PEX16, SMYD4, NDUFS6, DIXDC1, NCF1, KCNAB3, KIFC3, DOK3, UBAC1, KLHDC9, ERCC3, TMEM26, CCR3, MYH4, GARIN2, ST3GAL6, PARG, USP25, DDX51,
IGSF10, S100A3, UBE2L6, MMP1, HPD, MTM1, KRT26, SLC35E3, VTA1, WDR19, BCO1, ENTPD7, ZC3HAV1, SGF29, NR1I3, NOL12, TMEM132C, FGF12, RFTN2, KIF6, NDUFB6, SIAH2, TLE5, EIF5A2, SCN4A,
CASK, ACBD7, SAP30L, APLN, G6PC2, SNAP47, TBC1D2, ZKSCAN1, PTCD3, RGP1, FAM78B, SOX9, PHTF1, CCR7, ABCA3, CGRRF1, PEX5L, TASL, RNF8, PCSK7, TSC22D2, CDAN1, SCAPER, KRT13, HBP1,
APEX1, TMEM25, PGAP4, LMTK1, WDFY3, GET3, SPATA21, MYH3, TMEM165, C2CD3, CCDC126, CDK8, DSC1, JKAMP, BEST2, GNL1, CST9L, CMC1, TCEAL7, ERBB3, MAPK6, EPS8L1, MRPS24, FZD9, LGI2,
AK8, CRIPT, SMC6, PC, THEM6, DNAJC15, EPC1, CBY2, NUP54, XKR6, SCN4B, ADAMTS15, MTF2, NCOA7, SLC6A4, AREG, PIF1, PDE12, SPR, SVIP, ARFGEF2, PER3, ZNF146, RPS18, CLEC4A,
NIPA1, MLYCD, FMO3, FNTA, TMEM87A, ECSCR, PRCC, KCTD10, LPCAT4, MPHOSPH8, AP5Z1, LIN28A, SEC31A, OSTF1, FBXO33, SLC27A2, PPP2R5E, ARIH2, KRT222, MYO6, WDR81, ZYG11A, ARMCX1, LMNTD2, HARS1,
ABCA6, ABCF2, PRPF8, MRPS18A, TRAF1, HERPUD1, HPS6, SFMBT2, MAP3K9, NDUFA9, XAF1, ITFG1, SLC28A1, PLBD2, PCYT1A, FNDC11, TTYH2, CDCA7, GBF1, LOC390937, ASB10, POC5, AGPS, NAA10, PSMD5,
OOEP, ACAD11, KPNA1, GIMAP1-GIMAP5, PTP4A1, TRNAU1AP, TMEM242, TBX15, XDH, NAP1L4, NKAPL, CTSE, MTA3, RPF1, TPD52L3, DRC3, TIMM10, GORAB, ULK1, FBXO24, COLEC10, VPS53, ADAM23, POLH, GOLPH3,
RPS4Y1, PSMD6, RNF208, IL7, AOAH, SMC1A, CLPSL2, ACO2, HAT1, MSC, TRMT10B, BTBD2, NSRP1, BRAT1, PPP1R3G, CCDC117, AKT1, UBLCP1, ATP8A2, GMPPA, GPR68, ABCA1, EIF1AX, RNF223, CFAP184,
GP1BA, TEKT5, PLSCR5, ANO10, S1PR2, ESYT1, ZNF266, SPX, WARS2, PLAU, BCKDHB, POLR3A, ZDHHC20, KLK8, E2F2, DEF6, C2CD2, ITGA8, HAPSTR1, PRRT3, C2orf80, PAX8, KDM3B, MRPL12, PTGER4,
PNKD, DRC7, HAPLN4, PMEL, UBE4A, ZKSCAN2, E2F4, GPR18, LITAF

Low expression (557):
KLF6 STON1 CBY1 TPM3 RFX2 STXBP2 PCCA CUL4B LURAP1 RTL4 SLC12A7 COL8A1 CLDN4 LCN10 C10orf71 TTLL6 FANCB C1orf21 KDM6A CSTA STOML3 CPNE2 COL9A3 IFNE TIPE1
C9orf43 C1QTNF2 CIMIP2B SESTD1 ZNF354A LHFPL1 CD19 CSHL1 BPIFB2 EBI3 PRPH2 PGK2 LCN6 UNC5D TBC1D21 POU5F1 RBM4B TXN2 AEBP1 CRIP1 DUSP2 OR51D1 TMEM38A NUPR1 GAS2L1
OR10C1 COMMD3-BMI1 HSPA12B HOOK1 GLCE VANGL2 NFIA MMP16 ACKR2 CPNE5 CWC22 ZDHHC23 ZFP36 TNFSF4 PFN4 FAT4 ACTL7B FADS2 FOS NOS3 TNR SUCLG2 SUSD1 RGS8 EIF4ENIF1
ID2 TMEM171 CCL25 OSBPL3 TOM1 FBXL16 RGL3 FANCC MSX1 DXO FJX1 MAJIN BEX4 PNRC2 TAF6 GLDC IL16 SPATA25 ZNF717 LAX1 RCVRN DAPK2 RASSF1 CDC42EP4 ANKS4B
ZXDC PSMB10 PNKP CDH11 ANKRD6 ALG9 ARHGAP42 SNAP29 CACNB3 IGSF8 CDC6 SLC25A18 SLC1A5 RAD51D CYP4F12 AP5M1 GUCY1B1 PPP1R10 SLC30A1 LTBP1 TPH2 NACC1 HNF4G EHD2 BPIFA1
FKRP RNF2 DMAC1 CCL5 DNAH2 ARL4A NT5C2 TSPAN10 TLCD2 CPSF6 KLRB1 UBE2Z UTP18 NFKBIL1 LRRIQ4 GBP5 PHYH RAMP2 RPP25 GDPD4 SCN7A POGLUT2 FANCD2OS HDDC3 OTOG
ADAM17 MFGE8 GFPT2 UCP1 CFAP44 FOSB ASTN1 CARD6 SCN3B RANBP1 PEX26 DENND10 COL25A1 MIB2 SYNPO NLRC5 NELL2 KAT8 RSPH3 MCFD2 FOXP4 NT5C FOXF2 CSNK2A2 RIN1
RPL3L TMEM53 HIPK2 FXYD1 PPIC TRIML1 TOE1 RELN FREY1 FLRT1 MAP3K19 LDHA SLC9A5 TMEM176B TENT2 GNG12 SEC31B FSD2 PDYN MTCH1 PNOC UHRF1 C3orf52 ZW10 WASF1
GRIK5 FERRY3 TFAP2D KCNH6 OR56A4 OCIAD2 DNASE1L3 RBBP8 MESP2 NT5DC3 DNAI3 ZC3H12B CCDC180 SLC6A20 FZD4 FGD6 UQCRQ ALOX12 DRAM1 PLEKHM1 MYH13 COL8A2 PTPN4 LTBR TOR3A
SEMA3G PLA1A HYAL1 SPINK8 SPN PRG2 TP73 HSF2 CRIP3 TET2 RPS10 SLC47A1 C12orf57 HOXB1 UPF1 GJA5 GADD45G CTXN2 BCAR3 ARID1B UCP2 C16orf78 ERCC1 GZMA DEPDC7
ESF1 SAP130 DCDC1 CBLL1 UGT3A1 SPEM2 IL20RA FEM1B MYOD1 BRIP1 RBM34 LYSET TMEM164 ADARB2 GEMIN4 TMEM119 SEMA3B C14orf119 ZMYND8 HOXA9 VWA3A TBC1D1 C7orf25 C16orf96 RPL30
PMEPA1 CCDC134 DLC1 CGREF1 HYAL4 SH3RF3 TCP11L2 PCGF1 WDR86 SLC25A35 FER1L5 IP6K2 SRSF2 ZFP36L1 CASZ1 CXADR DNMT3L DBN1 TOLLIP METTL3 MORN1 GTF3C4 SLC25A38 DUSP13B CXorf66
RNF183 KRABD3 HRH3 LAMA4 RNF186 PEA15 OTX2 NDUFA7 SAP30BP NEK8 TSPAN31 ADAM10 ASXL3 SACK1C TRIM27 MDFI NBEA RNF212 SYT9 FOXG1 TMEM95 ZER1 CMKLR2 BSX ZNF3
IGF2R ZNF790 CCND1 SMAGP MAST3 SEL1L3 RAB1A SHISA2 LGR6 SLC2A13 DNAL4 ARPC2 BCL11A RBM39 EPOR CDK5RAP3 ZIC5 TXNRD2 OR1S1 SULF2 LXN TSPAN15 MAOB NPAS2 FAM117B
HPCAL4 SLC25A44 MYO1B PAMR1 CAPSL ID3 PRDM10 PRDM9 RAB3GAP2 IGFBP1 TXLNB BORCS6 OPN3 PLAC1 PTX4 RELL1 SFXN3 KIRREL2 TMA7 TDP1 SLX9 LRRC8D TMEM47 CIDEB SPEF1
TEX38 FAM76A RRAS2 FAM181B TMEM200A MLF1 C1QC LDAF1 SLC1A3 ZEB2 TNFAIP2 GSX1 RHBDF1 NFIX STUM UNK CD79A MINAR2 ZDHHC11 ANKS3 AKAP3 CHRM1 AMER3 XKR5 SMTNL2
TOP2B BNIP5 EXOC6 PPRC1 VPS33A GARIN1B YIPF5 LRRN2 S100A8 CACNA1D KLF4 MYCBP GTSF1L RNF215 REG3G BNIP3L RXRG CASP2 FBXL19 DRD1 KAT14 IL10RB P2RX2 PRR14 CBX7
MYO9B ACOX1 ZNF263 LINGO2 KCNG3 ELF1 CATSPERG TMEM236 PER1 PHEX ADGRV1 HK3 JUNB ZNF641 PKN2 LSR IFT27 FBP2 PPEF1 BNIP2 CASP7 CPA1 NUP153 KLHL34 CELF4
TLE3 NPRL3 DCAF7 MATN4 FCGR2B PLIN2 ARGLU1 SLC6A6 ZC2HC1B GRIA1 PPP1R16A C10orf53 ZDHHC7 INTS14 MARVELD1 POU5F2 C11orf91 GNAI2 TTC14 CCDC175 SMPD2 ATG9B SHC2 XYLT2 AUTS2
UNC13C DNAAF6 QPRT PROX1 ZNF76 TAPBPL SLC66A2 ALG10 C1QTNF4 USP18 ARAF SLC26A2 C4orf36 RAI14 USP10 ZNF25 SENP1 CYYR1 SIM1 CCR8 RD3 LDB1 FLRT3 SSH2 RCN1
VSTM4 TRMT9B MARCHF4 PTBP1 FAM107A ERG KCNMA1 OR1L6 SGSM2 CDH1 PRKCG MON1B UGT1A1 PDE3B STAT6 ZNF286A CILK1 OTUD6A SPNS3 PPP1R9A CHST14 PBXIP1 GPC3 BTNL2 FBXL6
POC1A MICOS10 KYNU FRMPD2 SLC35D1 FAM81B FER COL2A1 GSTM1 COL1A2 RAB11FIP3 TMEM72 EEF1B2 PPP1R2 PTGS2 CNOT6L RREB1 SNCA NNAT DTX3 ALDH6A1 LRRC15 FAM217A F13B SNX33
USP46 MALT1 CIMIP6 SLC6A7 SLC14A2 EMC3 TRUB1
